Organism: Sus scrofa
Source: Gene Ontology annotations
Aspect: biological process
Evidence codes: IEA electronic annotation

Genes annotated directly (1):
- PLPP6: involved in, IEA

GO term: geranyl diphosphate metabolic process
The chemical reactions and pathways involving geranyl diphosphate, the universal precursor of the monoterpenes.
Identifier: GO:0033383
Synonyms: geranyl diphosphate metabolism; geranyldiphosphate metabolic process
Parent terms: is a phospholipid metabolic process; is a terpenoid metabolic process
